# Cutaneous Candidiasis

Organism: Homo sapiens
Source: Harmonizome dataset DisGeNET Gene-Disease Associations
Set type: disease
Association: gene-disease associations curated from genetic association studies
Measurement: genetic association by data aggregation from genome-wide association and other genetic association studies

Genes (9):
TLR2 ACTB PSAP APCS CXCL10 ELK3 TLR3 LRRCC1 SH2D1A

Link: https://www.disgenet.org/browser/0/1/0/C0006846
